# arthrogryposis multiplex congenita

Organism: Homo sapiens
Source: Alliance of Genome Resources disease annotations
Evidence codes: IAGP association of genotype and phenotype

A nervous system disease that is characterized by development of multiple joint contractures affecting two or more areas of the body prior to birth.

Associated genes (4):
- VPS33B (VPS33B late endosome and lysosome associated): implicated, IAGP PMID:15052268
- TNNI2 (troponin I2, fast skeletal type): implicated, IAGP PMID:12592607
- SYNE1 (spectrin repeat containing nuclear envelope protein 1): implicated, IAGP PMID:19542096
- MYH8 (myosin heavy chain 8): implicated, IAGP PMID:15282353

Associated genes: implicated, IAGP (7):
CHRNG CHRNA1 KIDINS220 CHRND NEK9 GLE1 THOC2

Further genes annotated to more specific terms (48):
- ERGIC1 (endoplasmic reticulum-golgi intermediate compartment 1)
- MYH7 (myosin heavy chain 7)
- ECEL1 (endothelin converting enzyme like 1)
- TPM2 (tropomyosin 2)
- SCYL2 (SCY1 like pseudokinase 2)
- NUP88 (nucleoporin 88)
- DNM2 (dynamin 2)
- MX2 (MX dynamin like GTPase 2)
- VIPAS39 (VPS33B interacting protein, apical-basolateral polarity regulator, spe-39 homolog)
- MYH13 (myosin heavy chain 13)
- RAPSN (receptor associated protein of the synapse)
- GLDN (gliomedin)
- ERBB3 (erb-b2 receptor tyrosine kinase 3)
- ZBTB42 (zinc finger and BTB domain containing 42)
- MUSK (muscle associated receptor tyrosine kinase)
- TOR1A (torsin family 1 member A)
- TNNT3 (troponin T3, fast skeletal type)
- MYH6 (myosin heavy chain 6)
- FBN2 (fibrillin 2)
- ERCC2 (ERCC excision repair 2, TFIIH core complex helicase subunit)
- ADAMTS15 (ADAM metallopeptidase with thrombospondin type 1 motif 15)
- NEB (nebulin)
- DSE (dermatan sulfate epimerase)
- MAGEL2 (MAGE family member L2)
- CYFIP1 (cytoplasmic FMR1 interacting protein 1)
- MET (MET proto-oncogene, receptor tyrosine kinase)
- PLOD2 (procollagen-lysine,2-oxoglutarate 5-dioxygenase 2)
- CNTNAP1 (contactin associated protein 1)
- PIEZO1 (piezo type mechanosensitive ion channel component 1 (Er blood group))
- MYH7B (myosin heavy chain 7B)
- MYH2 (myosin heavy chain 2)
- PMP22 (peripheral myelin protein 22)
- MYH3 (myosin heavy chain 3)
- UBA1 (ubiquitin like modifier activating enzyme 1)
- ADGRG6 (adhesion G protein-coupled receptor G6)
- MYH1 (myosin heavy chain 1)
- MYH4 (myosin heavy chain 4)
- MX1 (MX dynamin like GTPase 1)
- DOK7 (docking protein 7)
- LGI4 (leucine rich repeat LGI family member 4)
- PIP5K1C (phosphatidylinositol-4-phosphate 5-kinase type 1 gamma)
- DST (dystonin)
- ERCC1 (ERCC excision repair 1, endonuclease non-catalytic subunit)
- MYL11 (myosin light chain 11)
- PIEZO2 (piezo type mechanosensitive ion channel component 2)
- ADCY6 (adenylate cyclase 6)
- MYBPC1 (myosin binding protein C1)
- MYH15 (myosin heavy chain 15)

Identifier: DOID:0080954
Synonyms: amyoplasia congenita; arthrogryposes; Arthrogryposis; arthrogryposis multiplex congenita (AMC); Congenital Arthromyodysplasia; congenital arthromyodysplasias
Parent terms: is a autosomal recessive disease; is a muscular disease; is a physical disorder; is a arthropathy; is a Musculoskeletal Abnormalities
Child terms with annotated genes: distal arthrogryposis (25); ARC syndrome (2); Bruck syndrome (1); lethal congenital contracture syndrome (14); hereditary neuropathy with liability to pressure palsies (1); arthrogryposis multiplex congenita-6 (1); Ehlers-Danlos syndrome musculocontractural type 2 (1); cerebrooculofacioskeletal syndrome 2 (1); cerebrooculofacioskeletal syndrome 4 (1); arthrogryposis multiplex congenita-1 (1); arthrogryposis multiplex congenita-3 (1); arthrogryposis multiplex congenita-4 (1); arthrogryposis multiplex congenita-5 (1); neurogenic-type arthrogryposis multiplex congenita-2 (1); fetal akinesia deformation sequence syndrome (4)
